microRNA: rno-miR-191b
Species: Rattus norvegicus
Database: miRDB v6.0
Method: targets predicted by MirTarget, scored from 50 to 100; a score above 80 is most likely real

Predicted targets, score 80 to 90 (7):
Bloc1s5 Cimap1c Hoxb5 Mcrs1 Opcml Tbk1 Ube2q2l

Predicted targets, score 90 to 100 (3):
St13, Tnrc6b, Golga3
